NUCKS1
Homo sapiens, Harmonizome dataset ChEA Transcription Factor Targets

nuclear casein kinase and cyclin-dependent kinase substrate 1. This gene encodes a nuclear protein that is highly conserved in vertebrates. The conserved regions of the protein contain several consensus phosphorylation sites for casein kinase II and cyclin-dependent kinases, two putative nuclear localization signals, and a basic DNA-binding domain. It is phosphorylated in vivo by Cdk1 during mitosis of the cell cycle. [provided by RefSeq, Aug 2010] (NCBI Entrez Gene Database, 64710)

Link: http://www.ncbi.nlm.nih.gov/gene/64710
Set type: transcription factor
Association: target gene-transcription factor associations from low-throughput or high-throughput transcription factor functional studies
Measurement: association by data aggregation

Genes (587):
ABI1 ACAP2 ACTL6A ACTN4 ACTR2 ACTR3 ADAM10 ADM ADRB2 AFDN AKT1S1 ALDH9A1 ALDOA AP1M1 AP2A1 APAF1 APC APPL1 ARAP1 ARAP2 ARF4 ARF5 ARFGAP1 ARFIP2 ARHGAP26
ARHGDIA ARHGEF11 ARNT ARPC1B ARPC2 ARPC5 ASAP1 ASAP2 ATF1 ATF2 ATF3 ATF4 ATF6 ATG13 ATM AXIN2 B2M BAD BAG1 BAIAP2 BAK1 BAMBI BAX BBC3 BCAR1
BCL10 BCL2L11 BCL3 BCL6 BHLHE40 BHLHE41 BIN1 BIRC2 BIRC5 BMI1 BMP7 BMPR2 BNIP3 BRK1 BTG2 BTRC CABIN1 CABLES1 CAD CALM2 CALM3 CAMK2D CAPN2 CARM1 CASP3
CBFB CBL CBLB CBLL1 CCN1 CCNA2 CCNB1 CCND1 CCND3 CCNE1 CCNK CD82 CDC42 CDH2 CDK1 CDK2 CDK4 CDK5 CDK5R1 CDK6 CDKN1A CDKN1B CDKN2B CEBPA CEBPB
CEBPD CFLAR CHMP3 CHUK CITED2 CLIP1 CLTB CLTC CLU COL18A1 COP1 COPS5 CPE CREB1 CREM CRIP2 CRK CRP CRTC1 CSDE1 CSE1L CSF1 CSK CSNK2A1 CSRP2
CTBP1 CTDSP1 CTDSP2 CTNNB1 CTNNBIP1 CTSD CUL1 CXCL12 CYCS CYLD CYTH2 CYTH3 DACT2 DAXX DCP1A DDIT3 DDIT4 DDX18 DDX5 DEPTOR DGCR8 DGKA DLG1 DLX1 DNM1
DNMT3A DOCK1 DOCK4 DROSHA DSP DUSP1 DUSP10 DUSP5 DUSP6 DUSP8 DVL3 DYNLRB1 DYRK2 E2F3 E4F1 EEF2 EEF2K EFNA1 EGFR EGLN1 EGLN3 EGR1 EGR2 EIF2AK2 EIF4A1
EIF4B EIF4E EIF4EBP1 EIF4G1 ELF1 ELK4 ENO1 EP300 EPN1 EPS15 ERC1 ETS1 EXOC2 EXOC5 EXOC6 F3 FBXO32 FBXO8 FDXR FECH FES FGA FGFR4 FKBP1A FKBP4
FKBP5 FKBP8 FN1 FOS FOSB FOSL2 FOXH1 FOXO1 FOXO3 FST FTH1 FURIN FZD5 GADD45A GAPDH GATA3 GBF1 GDF15 GFRA1 GGA3 GIT1 GIT2 GNAI3 GNAQ GPAM
GRB7 GSK3B GTF2H2 HDAC2 HES1 HIC1 HIF1A HIPK2 HMGA1 HMOX1 HNF4A HNRNPA1 HSP90AA1 HSP90B1 HSPA8 HSPB1 HSPD1 HTT IBTK ICAM1 ID2 IFNAR1 IFNAR2 IGF1 IGFBP1
IKBKB IL17RD IL4R IL6ST INSR IQGAP1 IREB2 IRF1 IRF5 IRF8 IRS1 IRS2 ITGA1 ITGA3 ITGA5 ITGA6 ITGAV ITGB1 ITGB5 ITSN1 JAK1 JAK2 JAK3 JMY JUN
JUNB JUND JUP KAT2B KAT5 KAT8 KDELR1 KDM1A KDM3A KDM4C KIFC3 KLC1 KMT5B KPNA1 KPNA2 KPNB1 KRT8 KSR1 LAMC1 LATS2 LBP LCK LDHA LMAN1 LMO4
LNPEP LRIG1 LYN MACROH2A1 MAF MAFG MAK MALT1 MAP2K1 MAP2K2 MAP2K3 MAP2K4 MAP2K5 MAP3K1 MAP3K10 MAP3K12 MAP3K2 MAP3K3 MAP3K4 MAP3K5 MAP3K6 MAP3K7 MAP3K8 MAP4K1 MAP4K4
MAPK1 MAPK3 MAPK8 MAPK8IP3 MAPK9 MAPKAPK2 MAPKAPK3 MAPKAPK5 MAX MCL1 MDFIC MDM2 ME2 MEF2A MEF2D MET MITF MLH1 MLST8 MMP14 MSH2 MST1 MTDH MTOR MXD4
MYC MYO6 NBN NCK1 NCKAP1 NCOA2 NCOA4 NCOR1 NDRG1 NDRG2 NDUFAF2 NECTIN2 NEDD4L NFATC1 NFATC3 NFKB1 NFKB2 NFKBIA NFKBIB NFYA NFYC NME1 NME2 NR3C1 NRIP1
NUCLEOLIN NUP153 OCLN ODC1 PA2G4 PAG1 PARD3 PARD6A PATZ1 PAWR PBX3 PCBP4 PCNA PDCD4 PDE3B PDGFRA PDK1 PERP PFKFB3 PFKL PGM1 PIAS3 PIK3R1 PIM1 PIP5K1A
PIP5K1C PKM PLCG1 PLD1 PLK3 PMS2 POLDIP3 POLR3D POU2F1 PPM1D PPP1CA PPP1R13L PPP1R15A PPP2CA PPP2R5A PPP3CA PPP3CC PPP5C PRDX3 PRKAB1 PRKACA PRKCA PRKCD PRKCE PRKCZ
PRKDC PRMT1 PTEN PTGES2 PTMA PTPA PTPN11 PTPN21 PTPN6 PTPRA PTPRJ PTPRK PXN RAB11A RAB11FIP3 RAB4A RAB5A RAC1 RALA RALGDS RAPGEF1 RASA1 RASSF1 RB1 RB1CC1
RBL1 RCAN1 RCC1 RCHY1 REL RELA RELB RHEB RHOA RHOQ RICTOR RIOX2 RIPK1 RIPK2 RNF111 ROCK1 ROCK2 RPL5 RRAS RRM2B S1PR1 SAP30 SERPINI1 SESN1 SETD7
SH2B2 SH3BP5 SHC1 SIN3A SIPA1 SIRT1 SKI SKIL SKP2 SLC2A1 SLC3A2 SLTM SMAD1 SMAD2 SMAD3 SMAD4 SMAD6 SMAD7 SMARCA4 SMARCC2 SMYD2 SNAI2 SNIP1 SNTA1 SNX1
SOCS1 SOCS3 SOCS5 SOD2 SORBS1 SOS1 SPAG9 SREBF1 SRF SSH1 STAT1 STAT3 STAT5A STAT5B STAT6 STEAP3 STRA13 STRAP STX4 SUPT3H SYNJ1 TAB1 TADA2B TAF10 TAF12
TAF4B TAF9 TAP1 TBC1D4 TCF3 TCF4 TCF7L1 TCP1 TFRC TGFA TGFBR1 TGFBR2 TGFBR3 TGFBRAP1 TGIF1 TJP1 TJP2 TLE1 TLE4 TLE5 TLN1 TMEM126A TMF1 TNFAIP3 TNFRSF1A
TRAF6 TRIAP1 TRIM28 TRIP10 TRRAP TSC1 TSG101 UBA3 UBE2D1 UBE2D3 UBE2I UBE3A UBTF USP8 VAMP2 VAMP3 VASP VAV1 VAV2 VCL VEGFA VTN WASL WWP1 XPO1
XRCC6 YAP1 YWHAE YWHAH YWHAZ YY1 ZFAND5 ZFP36 ZFP36L1 ZFYVE16 ZMIZ1 ZYX
